HP_CONNECTIVE_TISSUE_NEVI
Homo sapiens, MSigDB 2026.2.Hs, Human Phenotype Ontology

Connective tissue nevi. Connective tissue nevi are hamartomas in which one or several components of the dermis is altered. [https://orcid.org/0009-0006-4530-3154]

Exact source: HP:0100898

Members (8):
- FLCN (folliculin)
- IFNG (interferon gamma)
- LEMD3 (LEM domain containing 3)
- PRDM10 (PR/SET domain 10)
- PTEN (phosphatase and tensin homolog)
- SLC25A24 (solute carrier family 25 member 24)
- TSC1 (TSC complex subunit 1)
- TSC2 (TSC complex subunit 2)
